Organism: Homo sapiens
Source: Enrichr library Rare Diseases AutoRIF Gene Lists
Set type: genes associated with a disease
Resource: https://amp.pharm.mssm.edu/geneshot/

Genes (105):
CD4 CD44 CEACAM5 COIL MAK IL13 F2 HIF1A ACR HP MED1 MSC BDNF GFAP TP53 GPI CCL2 STAT3 MEN1 TYR ABO SOCS1 ARC GLA STAT6
IL10 ANG SCT APC RHO MYC GAN KY HBA1 BACE1 CCR2 PRKN ALK TLR2 PTH PTGS2 C3 MKI67 BRAF KIT BCR CD14 NODAL ERG CD68
BAD ATM KRAS EGF CASP3 TLR4 SRI TF TNF EGFR CASP8 SOD1 ACE MARCO POLE NOS2 APP CA2 HTT ITCH MTOR MADCAM1 FAS SRC VHL
CD40 CAD NFE2L2 PKD2 TG NES REN MAPT ICAM1 FOXP3 HLA-A HLA-DRB1 BRCA1 IL17C TGFB1 AHR ERBB2 CRP APOE STS CTNNB1 BRCA2 GALE SCD DMD
CIC CD34 FAU PIP CHIA

Set: Alexander disease
